PROSTATE CANCER CELL LINE
Homo sapiens, Enrichr library TISSUES Curated 2025

Set type: genes or proteins expressed in a tissue or cell type
Resource: https://tissues.jensenlab.org/Search

Genes (92):
- MCM3 (minichromosome maintenance complex component 3)
- CLNS1A (chloride nucleotide-sensitive channel 1A)
- CTNND1 (catenin delta 1)
- CACNA1G (calcium voltage-gated channel subunit alpha1 G)
- LRRC26 (leucine rich repeat containing 26)
- G3BP1 (G3BP stress granule assembly factor 1)
- HDAC1 (histone deacetylase 1)
- RNF113A (ring finger protein 113A)
- EIF5B (eukaryotic translation initiation factor 5B)
- AREG (amphiregulin)
- HNRNPA3 (heterogeneous nuclear ribonucleoprotein A3)
- PIK3C2G (phosphatidylinositol-4-phosphate 3-kinase catalytic subunit type 2 gamma)
- TFRC (transferrin receptor)
- MAP1B (microtubule associated protein 1B)
- FRYL (FRY like transcription coactivator)
- EEF1D (eukaryotic translation elongation factor 1 delta)
- PBOV1 (prostate and breast cancer overexpressed 1)
- NDRG1 (N-myc downstream regulated 1)
- STEAP4 (STEAP4 metalloreductase)
- PGRMC1 (progesterone receptor membrane component 1)
- KLK4 (kallikrein related peptidase 4)
- SCFD1 (sec1 family domain containing 1)
- DNMT1 (DNA methyltransferase 1)
- ARHGEF26 (Rho guanine nucleotide exchange factor 26)
- CSTA (cystatin A)
- HNRNPU (heterogeneous nuclear ribonucleoprotein U)
- DKC1 (dyskerin pseudouridine synthase 1)
- FZD1 (frizzled class receptor 1)
- CNOT12 (CCR4-NOT transcription complex subunit 12)
- CTNNA1 (catenin alpha 1)
- HDGF (heparin binding growth factor)
- KIT (KIT proto-oncogene, receptor tyrosine kinase)
- JPT1 (Jupiter microtubule associated homolog 1)
- RCAN1 (regulator of calcineurin 1)
- PRKAR2A (protein kinase cAMP-dependent type II regulatory subunit alpha)
- SMN1 (survival of motor neuron 1, telomeric)
- MFAP1 (microfibril associated protein 1)
- PFKL (phosphofructokinase, liver type)
- GAPDH (glyceraldehyde-3-phosphate dehydrogenase)
- UXT (ubiquitously expressed prefoldin like chaperone)
- CERS2 (ceramide synthase 2)
- RGS3 (regulator of G protein signaling 3)
- USP2 (ubiquitin specific peptidase 2)
- ZFPM1 (zinc finger protein, FOG family member 1)
- PTGES3 (prostaglandin E synthase 3)
- OAS3 (2'-5'-oligoadenylate synthetase 3)
- TRPM8 (transient receptor potential cation channel subfamily M member 8)
- MYH9 (myosin heavy chain 9)
- CTTN (cortactin)
- NCOA4 (nuclear receptor coactivator 4)
- PSMA3 (proteasome 20S subunit alpha 3)
- PSCA (prostate stem cell antigen)
- RALY (RALY heterogeneous nuclear ribonucleoprotein)
- MAP4 (microtubule associated protein 4)
- PCDH11Y (protocadherin 11 Y-linked)
- CTPS1 (CTP synthase 1)
- SMAD6 (SMAD family member 6)
- MAGED2 (MAGE family member D2)
- EEF1B2 (eukaryotic translation elongation factor 1 beta 2)
- PDAP1 (PDGFA associated protein 1)
- EIF2AK2 (eukaryotic translation initiation factor 2 alpha kinase 2)
- DNAJC5 (DnaJ heat shock protein family (Hsp40) member C5)
- CMTM5 (CKLF like MARVEL transmembrane domain containing 5)
- TOP2B (DNA topoisomerase II beta)
- TMEFF2 (transmembrane protein with EGF like and two follistatin like domains 2)
- ALKBH3 (alkB homolog 3, alpha-ketoglutarate dependent dioxygenase)
- MCM7 (minichromosome maintenance complex component 7)
- NUCKS1 (nuclear casein kinase and cyclin dependent kinase substrate 1)
- SMN2 (survival of motor neuron 2, centromeric)
- APAF1 (apoptotic peptidase activating factor 1)
- TMPO (thymopoietin)
- IGF2R (insulin like growth factor 2 receptor)
- YBX1 (Y-box binding protein 1)
- MX1 (MX dynamin like GTPase 1)
- MTHFD1 (methylenetetrahydrofolate dehydrogenase, cyclohydrolase and formyltetrahydrofolate synthetase 1)
- EIF4EBP1 (eukaryotic translation initiation factor 4E binding protein 1)
- FBXO25 (F-box protein 25)
- JTB (jumping translocation breakpoint)
- XPC (XPC complex subunit, DNA damage recognition and repair factor)
- TNF (tumor necrosis factor)
- NOP56 (NOP56 ribonucleoprotein)
- USP32 (ubiquitin specific peptidase 32)
- AMACR (alpha-methylacyl-CoA racemase)
- PERP (p53 apoptosis effector related to PMP22)
- BCLAF1 (BCL2 associated transcription factor 1)
- BEND4 (BEN domain containing 4)
- STK39 (serine/threonine kinase 39)
- FOLH1 (folate hydrolase 1)
- PWP1 (PWP1 homolog, endonuclein)
- AGR2 (anterior gradient 2, protein disulphide isomerase family member)
- SPDEF (SAM pointed domain containing ETS transcription factor)
- NSD1 (nuclear receptor binding SET domain protein 1)
